# protein deglycosylation

Organism: Candida albicans SC5314
Source: Gene Ontology annotations
Aspect: biological process
Evidence codes: ISA sequence alignment

The removal of sugar residues from a glycosylated protein.

Genes annotated directly (1):
- PNG2 (Png2p): acts upstream of or within, ISA PMID:20231904

Further genes annotated to more specific terms (1):
ROT2

Identifier: GO:0006517
Synonyms: glycoprotein deglycosylation
Parent terms: is a glycoprotein metabolic process; is a protein modification process
Child terms with annotated genes: protein demannosylation (1)
